Organism: Rattus norvegicus
Source: miEAA, miRWalk GO mature

microRNAs (16):
rno-miR-215, rno-miR-382-5p, rno-miR-30e-5p, rno-miR-30b-5p, rno-miR-30a-5p, rno-miR-130a-3p, rno-miR-200c-3p, rno-miR-429, rno-miR-1-3p, rno-miR-200a-3p, rno-miR-30c-5p, rno-miR-192-5p, rno-miR-200b-3p, rno-miR-290, rno-miR-206-3p, rno-miR-31a-5p

microRNA set: GO0001755 neural crest cell migration
